Organism: Caenorhabditis elegans
Source: Gene Ontology annotations
Aspect: molecular function
Evidence codes: IBA biological aspect of ancestor; IEA electronic annotation

Genes annotated directly (3):
- parp-1 (Poly): enables, IBA; IEA
- parp-2 (Poly): enables, IBA; IEA
- tank-1 (Poly): enables, IBA; IEA

GO term: NAD+-protein-glutamate ADP-ribosyltransferase activity
Catalysis of the reaction: L-glutamyl-[protein] + NAD+ = 5-O-(ADP-D-ribosyl)-L-glutamyl-[protein] + nicotinamide.
Identifier: GO:0140807
Parent terms: is a NAD+-protein mono-ADP-ribosyltransferase activity
